Organism: Mus musculus
Source: Enrichr library MGI Mammalian Phenotype 2017
Set type: genes associated with a phenotype

Genes (9):
Cacna1a, Cntnap1, Dnah5, Gnptab, Jam3, L1cam, Prkab1, Prnp, Smpd1

Set: MP:0014185 cerebellum atrophy
